# ZNF561 (zinc finger protein 561)

Organism: Homo sapiens
Source: ChEA3 tissue library, colon
Content: genes co-expressed with the factor in samples of this tissue

Co-expressed genes (300):
RBM43, CROCCP3, TUBE1, FAM149B1, HLCS, ZNF658B, TCEANC, SETDB1, ZNF623, VIRMA, RSPRY1, C19orf44, KCTD18, GJC1, RBSN, ZNF544, DPY19L1P1, CTC-359D24.3, GPLD1, RSF1, FEZ2, MTPAP, HFE, ZKSCAN8, RGPD6,
JHY, AC016712.1, ZNF621, ZZZ3, TCAM1P, FBXW2, BMPR1A, EEF1AKMT3, HOATZ, CEP83, MTMR9, DDHD2, CLASP2, SRL, PPM1D, USP31, LIAS, USP33, LVRN, LATS1, GOLGA8J, SNTB2, MIGA1, CEP76, CNTLN,
PRDM4, ZBTB44, ZNF106, RAB3GAP2, CLCC1, RP11-437B10.1, SBF2, MOB1B, PHAX, ZNF549, ZNF699, IREB2, FBXO22, SUMO4, FGD6, DZIP3, PIK3C3, AQR, CDON, ZNF483, FAM20B, CDC40, PRKCE, WAC, TYW5,
KLHL26, SIMC1, TEX101, ABRAXAS1, USP25, RAB21, RP11-44D5.1, SLC2A3P4, DHX57, DGKB, WDFY3, SEPTIN14, ZNF616, ZC3H12B, ZSCAN29, CCP110, ZNF639, SLC25A16, RPL21P122, NF1P9, PCDHGA1, RPL32P3, CAMSAP2, PRPF39, FAM234B,
RP11-492D6.3, STYX, NCKAP1, MED13L, PIK3CA, NPM1P29, PCDHB10, PSME4, YTHDC2, ANGEL2, ZYG11B, CDS2, TRIM58, DDI2, TMEM245, UBE3A, RAD54L2, LRIG2, IHO1, FBXO30, ABI2, RUFY2, SMAD4, STRN3, AAK1,
ATP6V0A2, DGKE, DBT, MED17, WDR19, NOL9, ADGRG2, G2E3, CSNK2A2, CORIN, NAA25, ICE2, POLK, CEP97, ZNF567, DOK6, CABP4, MOCS3, RP11-61N20.3, SESTD1, YEATS2, USP49, ATMIN, PDE12, SPMIP8,
PIAS2, SLC9A7, CEP135, C1orf167, ZNF283, ARIH1, KPNA4, NR2C2, CCT6A3P, LYRM7, ARHGEF12, ADCY2, SHMT1P1, BCLAF3, CAND2, SLC35E1, OTUD7B, RPP14, TANC2, DLG2, GDF10, CLIP1, FKTN, MPHOSPH8, FANCM,
PREPL, METTL16, TPP2, OTUD3, STK3, PTGR2, LRRC37B, NPHP3, SRRD, OR6R2P, CDIN1, CCDC158, ZNF470, KLHL36, THUMPD1, CNOT6LP1, KIAA1549, THAP9, PCNX4, RPS7P1, ATAD1, SYCE2, OTUD4, TCTN2, RNF41,
ZNG1A, EMC3-AS1, EEF1A1P31, AC002310.11, TUBD1, TRAPPC2, THUMPD3P1, SLC2A11, DNAJB14, CEP44, RBM28, CUX2, PLCD4, ZNF24, LRRC37A17P, RPL6P27, PCDHGB5, GHR, CFAP97, DIP2C, TRDMT1, APPBP2, TNPO1, DDX19A, KIF13A,
RASAL2, DNAJC18, GNB5, MTX3, ZNF778, FRMPD1, ZMYM4, KCNAB1, PDP2, MAP3K7, RP11-130L8.3, RP11-455G16.1, ATG14, SEPHS1P6, SEC14L6, AC156455.2, PPIP5K2, RP11-177C12.1, RPS6KB1, HOXB4, DIS3, GTPBP10, EXOSC6, ZBTB41, TTL,
UBR1, SLC16A7, PLEKHA1, SHC3, IPO8, UBE4B, NAA15, ZNF571, KRABD5, ZBTB37, CTD-2158P22.1, DFFA, ZNF680, UBN2, RP11-566K19.5, TRIM24, MAPK8, LONRF2, SNX25P1, PHTF1, MFN1, MC5R, CNOT7, RP5-892F13.2, NEK10,
BLZF2P, URB1, CC2D2A, PAFAH1B1, NKIRAS1, UTP14C, LRP2BP, EYS, ZNF559, SLC37A3, NPEPPS, ZNF766, ERCC4, RPL7L1, TTF2, CPSF2, RPGRIP1L, NFX1, NMD3, DPY19L3, CCDC150, CPT1C, MORN4, SRGAP1, FER
